RNF138
Homo sapiens, miEAA, NPInter mature

microRNAs (13):
hsa-miR-30b-3p, hsa-miR-21-3p, hsa-miR-30e-3p, hsa-miR-578, hsa-miR-589-3p, hsa-miR-567, hsa-miR-30a-3p, hsa-miR-135a-5p, hsa-miR-3171, hsa-miR-30c-1-3p, hsa-miR-3119, hsa-miR-30d-3p, hsa-miR-135b-3p
